Organism: Homo sapiens
Source: Enrichr library Rummagene transcription factors
Set type: gene sets mined from supplementary tables of open-access papers
Resource: https://rummagene.com/

Genes (265):
NES, IFITM3, CD5, IFIT1B, LILRA3, ULBP2, HCK, TAP1, CGB7, CSH2, PADI3, SBSN, IFIH1, HBD, CMPK2, CCL26, LHB, IFITM1, ELFN2, IFI27L2, OASL, CYTH4, CYP24A1, TNNT2, TKTL1,
KRT8, KRT74, GATA5, MT1X, C5, HSPA1A, LILRB2, IFIT1, KRT80, IL2RB, KRT18, DNMT3L, CCL19, CYP1A2, IRF7, KRT81, TDRD7, LILRA4, KCNH2, SDSL, ULBP3, TNNT3, CGB3, ZC3HAV1, CD79A,
SOX18, MYL2, IFI27L1, ADAMTSL2, MT2A, LILRB5, LILRA1, CSH1, CCL2, EPSTI1, PADI2, STAT1, CGB1, LILRA2, SP110, LRRC32, MYH6, FSCN1, ADM, CGB8, S100A7P3, LCE1C, CARD11, DNAJA4, KIF1A,
MMP9, VWF, PTPRC, THEM5, RSAD2, SPRR1A, CASP1, PDGFB, GH2, SRARP, PHF11, KLK5, PSMB8, VSIG8, ULBP1, GBP3, EIF2AK2, MX2, S100A7, KRT6C, CXCL10, CCDC136, IRF9, CLCNKA, HBG1,
DHX58, SERTAD1, SETD1B, PRDM8, HLA-DQB1, IFI35, TNNC2, CGB5, ACTL6B, HOXA11, KLK7, ALOX5AP, LCE1E, MMP10, HBA1, RAB3IL1, KRT17, NPPA, CYP2J2, IFIT2, IFI44L, ITIH3, SP140, ITLN1, S100A9,
MATN4, SPOCK2, XAF1, CCL5, SEMG2, RIGI, TNFRSF4, MYL7, KRT85, GPX3, DNASE1L3, SLC15A3, MPP1, WFDC12, SERPINA3, CAMP, KRT14, HBA2, GAST, HOXA10, TPSAB1, WNT3, CSRNP1, CRCT1, PLEKHA4,
TMPRSS3, BST2, FGF21, PADI4, S100A8, USP18, HBB, RIPOR3, ARHGAP22, FLNC, MLLT11, HBG2, ITLN2, CAMK2B, RASGRP3, CCR7, MS4A15, LCE1B, H2AC20, ACTRT2, CDKN2B, IGFN1, CDH15, GUCA2B, PARP9,
CACNA2D2, HLA-DQA2, MT4, KRT6A, SP140L, KCNQ2, GBP2, CGB2, OAS1, SPIRE1, KRT16, CCN1, PSMB9, SERPINE2, KRT73, WDFY4, LSP1, PARP14, APOD, IL17C, MUC21, CTSV, SLC26A4, VASN, TPSB2,
CRYAA, DDX60, LILRA6, UBE2L6, C3, OAS2, IFI27, PARP12, GPSM1, MS4A10, ZFAND2A, SOX8, KRT6B, BPIFB2, GBP1, LCE1F, TMEM140, CXCL11, SEMG1, SMPDL3A, TNFRSF18, APOA1, KRT72, CDKN2A, ISG15,
SCGB2A1, UTS2, S100A7A, HLA-DQB2, CTSL, CLCNKB, CACNA1G, IFITM2, LTF, HBE1, DES, KRT10, KRT24, CSHL1, IFI44, EPX, KRT75, SP100, CA4, HELZ2, AIRE, MYH7, COL5A1, GAS6, COL1A1,
LAMP3, CCL20, KRT9, HLA-DQA1, NRXN2, IFIT3, USP41P, LILRB1, MX1, NOS2, SCGB2A2, CKM, PLSCR1, GH1, CFB

Gene set: PMC8582123-13073 2021 996 MOESM3 ESM.xlsx-AIRE-HIT AIRE
Study: PMC8582123
